Gm13405
Mus musculus, miEAA, NPInter precursor

microRNAs (4):
- mmu-mir-125a
- mmu-mir-125b-1
- mmu-mir-148b
- mmu-mir-224
